Organism: Homo sapiens
Source: miEAA, GO Annotations indirect mature

microRNAs (148):
- hsa-miR-211-5p
- hsa-miR-6499-3p
- hsa-miR-5047
- hsa-miR-6720-5p
- hsa-miR-6506-5p
- hsa-miR-660-3p
- hsa-miR-589-5p
- hsa-miR-4684-3p
- hsa-miR-5586-5p
- hsa-miR-338-3p
- hsa-miR-6744-3p
- hsa-miR-4757-5p
- hsa-miR-6778-3p
- hsa-miR-302b-3p
- hsa-miR-520g-3p
- hsa-miR-5190
- hsa-miR-147a
- hsa-miR-520c-3p
- hsa-miR-3117-3p
- hsa-miR-106a-5p
- hsa-miR-574-5p
- hsa-miR-5011-5p
- hsa-miR-520b-3p
- hsa-miR-6793-3p
- hsa-miR-377-5p
- hsa-miR-4695-3p
- hsa-miR-6787-3p
- hsa-miR-766-3p
- hsa-miR-508-5p
- hsa-miR-512-3p
- hsa-miR-4705
- hsa-miR-6516-5p
- hsa-miR-759
- hsa-miR-7-5p
- hsa-miR-3689d
- hsa-miR-619-5p
- hsa-miR-196a-3p
- hsa-miR-186-3p
- hsa-miR-6864-3p
- hsa-miR-520a-3p
- hsa-miR-3128
- hsa-miR-532-3p
- hsa-miR-1272
- hsa-miR-4276
- hsa-miR-362-3p
- hsa-miR-212-5p
- hsa-miR-193b-3p
- hsa-miR-5094
- hsa-miR-519d-3p
- hsa-miR-1301-3p
- hsa-miR-221-5p
- hsa-miR-1304-3p
- hsa-miR-200c-3p
- hsa-miR-6801-3p
- hsa-miR-18a-5p
- hsa-miR-204-5p
- hsa-miR-4257
- hsa-miR-6892-3p
- hsa-miR-136-3p
- hsa-miR-1197
- hsa-miR-4793-3p
- hsa-miR-651-5p
- hsa-miR-223-5p
- hsa-miR-8068
- hsa-miR-6791-3p
- hsa-miR-5589-5p
- hsa-miR-190a-3p
- hsa-miR-6832-3p
- hsa-miR-4328
- hsa-miR-5586-3p
- hsa-miR-93-5p
- hsa-miR-329-3p
- hsa-miR-4772-3p
- hsa-miR-521
- hsa-miR-4713-5p
- hsa-miR-526b-3p
- hsa-miR-17-5p
- hsa-miR-373-3p
- hsa-miR-3672
- hsa-miR-302e
- hsa-miR-20b-5p
- hsa-miR-6747-3p
- hsa-miR-6807-5p
- hsa-miR-150-5p
- hsa-miR-513b-3p
- hsa-miR-2116-3p
- hsa-miR-490-5p
- hsa-miR-576-3p
- hsa-miR-4691-3p
- hsa-miR-4755-5p
- hsa-miR-6752-3p
- hsa-miR-520h
- hsa-miR-302d-3p
- hsa-miR-3065-3p
- hsa-miR-6867-5p
- hsa-miR-5010-3p
- hsa-miR-302a-3p
- hsa-miR-5683
- hsa-miR-3682-3p
- hsa-miR-98-5p
- hsa-miR-302c-3p
- hsa-miR-587
- hsa-miR-155-5p
- hsa-miR-6810-3p
- hsa-miR-181a-2-3p
- hsa-miR-500b-3p
- hsa-miR-5580-3p
- hsa-miR-4530
- hsa-miR-6829-3p
- hsa-miR-8073
- hsa-miR-7153-5p
- hsa-miR-5089-5p
- hsa-miR-6813-3p
- hsa-miR-455-3p
- hsa-miR-873-3p
- hsa-miR-4797-5p
- hsa-miR-20a-5p
- hsa-miR-4731-5p
- hsa-miR-6836-3p
- hsa-miR-5006-3p
- hsa-miR-520d-3p
- hsa-miR-6818-5p
- hsa-miR-7156-3p
- hsa-miR-6849-3p
- hsa-miR-146b-5p
- hsa-miR-8063
- hsa-miR-623
- hsa-miR-6504-3p
- hsa-miR-7703
- hsa-miR-4251
- hsa-miR-6871-3p
- hsa-miR-5581-3p
- hsa-miR-3650
- hsa-miR-146a-5p
- hsa-miR-372-3p
- hsa-miR-9-5p
- hsa-miR-6077
- hsa-miR-6086
- hsa-miR-520e-3p
- hsa-miR-6736-3p
- hsa-miR-106b-5p
- hsa-miR-4252
- hsa-miR-3679-3p
- hsa-miR-6878-3p
- hsa-miR-5003-3p
- hsa-miR-6890-3p
- hsa-miR-4717-3p
- hsa-miR-6512-3p

microRNA set: myosin light chain kinase activity (GO:0004687)
